Gene set: hsa-miR-3679-3p
Species: Homo sapiens
Database: Harmonizome dataset TargetScan Predicted Nonconserved microRNA Targets
Link: http://www.targetscan.org/cgi-bin/targetscan/vert_70/targetscan.cgi?mirg=hsa-miR-3679-3p
Set type: microRNA
Association: target gene-microRNA associations predicted using nonconserved miRNA seed sequences
Measurement: association by computational motif search

Genes (656):
HDX FSD1L SOX4 CP HACD1 KIAA0319 C1QBP ITIH3 KRTAP3-2 ZNF793 AACS TMEM219 BRI3BP MASTL SCO1 LRRFIP2 MTAP PGGT1B PLEKHA1 CBLL1 TMED2 GALNT13 TAFA4 LHFPL6 S100Z
KDM1B PRPF39 TNFSF10 GPX7 CCDC169-SOHLH2 HEBP1 ALDOB DNAAF2 AGMAT CD59 B2M FAM76A SOHLH2 ZNF839 ITGA2 EBF1 FGF4 ARL14EPL RNF138 SOST ADAT2 HLA-DPA1 DTWD1 RYBP PLEKHF2
MKNK2 AOPEP PCMTD2 RFX3 MMP25 GEM UGT8 KCNMA1 IKZF3 SSBP3 MKLN1 GPATCH1 SORCS1 FRMD4A E2F8 ISCU MTARC1 ZIC2 RNF11 MUCL3 FADS3 THAP5 NCOA2 IRX2 MARF1
GPHRB GPHRA ANAPC1 CFI EPHA5 R3HDM4 MCTP2 GPAT3 VAPB DNAJB2 ZNF263 NR3C1 ALG14 DTL OSTF1 ATG14 CCN2 SLC28A1 ZFP36 GLCCI1 GTPBP10 PCYOX1L PTGR3 UPRT C11orf58
ELMOD2 NUBPL SET ZFP64 R3HDM1 TMEM220 MACO1 SRL SRSF8 DMD KIRREL3 MANF SRRM5 CEP68 PALMD TMPRSS11A OPHN1 UNG MINDY2 GDF2 ZNF41 NTM SIRPA LRCH2 SLC5A10
HAUS6 LRRN2 RASGRP1 ZNF180 GPBP1L1 TMEM47 PSMD11 CTPS1 KCNMB2 CHML PCP4L1 CNRIP1 URGCP-MRPS24 KPNA1 B4GALT5 CELF4 BEAN1 SH3BP5L FOXJ3 EMSY MRPS24 HECTD1 CREBL2 IL12A PRRX1
FMO2 VASP ROCK1 RANGRF PRDX6 ATXN1L RUFY3 KCNE4 TTLL5 RPP30 BTAF1 SCAMP1 ZNF671 PDIA3 B3GALT2 DLX4 UCP3 POLR2D ZNF397 OTUD7B APLNR CNTN5 CCBE1 SRP54 ZNF75A
MYOCD UBR5 TOX2 CBX3 RNASE13 AQP5 TLX1NB TRPC4 PRRC2A EMC2 FYRD1 TP53AIP1 GNAZ ZNF135 NAA15 C9 SIK2 RFC2 COQ10A CFAP92 PM20D1 MSN CXCL6 CLDN14 VEZT
SEPTIN6 DPH2 ZNF644 FUCA1 ETV3L BCL11A UBE2V1 SLCO3A1 PEDS1-UBE2V1 CYP27C1 ZNF362 MPDZ MTUS1 MFAP3L PLEKHA5 WNT7A DDX3X INPP4B TSPO2 PRAMEF12 HS3ST5 PBX2 ARHGAP19 ZFR SLC16A1
HSP90AA1 MALL HCAR1 TMTC1 WDR33 TRIM55 DNAAF5 THRAP3 SCAP FN1 CABLES1 ISM1 TET2 RDH11 RALGAPA1 FEM1A PDLIM2 RPL17-C18orf32 ACTR8 OXCT1 NAPG HYPK TMEM87A XPR1 FKRP
PEBP1 SLC35F3 HECA TTC13 FOXF1 RPS6KC1 SPOP TATDN2 PRAMEF11 HDGFL3 FSHB PDE11A GPHA2 C15orf61 PSG1 PSG8 ZNF148 CLOCK SYNRG C18orf32 PHLPP1 GRIP2 KIAA0040 JARID2 SEMA5B
IVD GAL3ST3 PRAMEF15 RBM22 SPRY4 ILRUN KIAA2013 PARD6B MAB21L3 MYO18A EGR1 MTFR1L CDHR3 PRAMEF9 RUBCNL CDR2 PRAMEF8 U2SURP USP27X HPCAL4 ABHD2 USP9Y TRMT10A SIX3 SLITRK3
ZNF154 ACTN2 PIK3R3 PRAMEF4 STAG3L1 SLC6A1 MEGF9 STAT1 PUDP B3GALT1 PDCD11 ABCB5 NPNT ELOVL5 GABRE SPDEF CACNB4 PTPRD KLK9 GFI1 ZNF146 BZW1 C11orf86 RGMB RRM2
AAK1 DLL4 DCP2 ARHGEF37 DDR1 CCSER1 EPHA4 GPATCH3 SIGLEC5 LIN9 YPEL4 GATA5 GTF2A2 RPL15 CASTOR3P BHLHE22 MED20 IFNLR1 ZSWIM7 TAF2 SNX9 CHORDC1 CCNJ CMPK2 DAND5
KCNJ10 TMX2 SEPTIN7 KRT2 QKI TMEM174 PLPP7 RTL8B TBX3 GPR88 NOG CCDC68 EVX1 ZSCAN2 CD5L SPTSSB SPAG7 ZBTB40 YPEL5 BAZ2A APH1A FAM167A USP29 LRRC8E ZSCAN30
LRRC57 SPSB4 GDF11 SRPK1 MTMR2 SOX11 TBL1X INHBA FAM43A GTF2E1 TMLHE PRKAR1B UFM1 SETD6 ZNF217 TBC1D5 OSBPL2 AGAP2 SPHKAP NAT16 GNB4 KIF1C PRPH2 TPD52L2 NRG4
TRIM44 ZNF114 CMTM4 HDHD2 LOC100130451 ERGIC1 SPTBN1 LINC02902 F9 RAB7A FOXD4L4 FOXD4L5 CD160 NAB2 SLC6A14 FBXO46 CNOT4 STN1 NOLC1 PRCD MAT1A MED22 RNF213 CAVIN1 PLA2R1
TULP1 CLNS1A AKAP6 TANC2 ACP3 EDAR TNRC18 NPAS3 MED23 AUTS2 FAM222B TXLNB BNIP3L CSRP2 MIS18A GABRB2 MMS22L ERVFRD-1 MARCHF7 STX6 RCAN2 LPGAT1 TRIB2 CNIH2 SERTM1
UNC13A CASQ2 SEMA4D KCTD16 SP8 FREM1 CADM1 TIAL1 LARP1 SFXN2 RAB30 NDST1 FOXC1 DOK6 SPON1 CD36 TNFRSF19 DHFR2 MXD4 NALF2 LRATD2 UBXN4 SPAM1 CCNG2 MSTN
NXPE3 LIN28A IL17REL ANKS3 P2RY8 PANK1 TMEM179B PTGDR2 STX7 ADGRA2 COL4A6 POU4F2 LRRC32 OSBPL3 SLC5A7 ZNF483 WDR81 SLC25A26 SOX14 NUDT21 F5 RRM2B XG PSMA8 EIF4EBP2
CAMK2G UQCR10 PDGFB ITGB3 NRP1 EPS8L2 GPR107 MAPRE2 PEX12 MTARC2 CD2AP RAB5A RTL4 BNIP5 DOCK5 VMA21 FBXO32 PHIP PCTP SOCS4 TSPAN7 CDC42EP4 SOCS3 POGK ZNF248
CDKN2A BBC3 POU2F3 TCF20 NLRC3 PRRT2 ZCRB1 USP12 AFG1L HSPA12B HIVEP2 HUNK ARHGEF26 FLT3 P2RY2 GPR4 NTRK3 CD34 NDRG1 PSMB10 SPECC1 ELF5 GSK3B NBR1 CBR4
H1-0 REEP2 SPTLC3 CFAP58 ZNF182 ZFP36L1 C10orf55 TLK1 SOWAHB GYPA ZNHIT6 WTAP FBXL7 FHIP2A CHURC1 NIN SNW1 ERCC4 TNFAIP1 OPA3 TSPOAP1 PAIP1 MMP19 FAT3 HTR3B
SLC25A27 SPCS3 PLAAT3 AARS2 CTDNEP1 PITPNM3 SP6 ARID1B OSBP MRO XPOT CELF5 TMPRSS2 PIM1 SDR9C7 PCDHGC3 TUBB NUFIP1 CTLA4 EXOSC2 PRSS12 TIPRL CCL20 SOWAHC KCNK2
BLMH FUZ NHLRC2 TM9SF4 TRIM62 TKT EID2B C17orf107 FRMPD4 MCMDC2 TADA2B TEF HIRA CDK3 RTP2 ABLIM1 MITF PIP4K2C SLC36A1 SLC1A1 FLVCR1 VPS13D GNAO1 TNS1 CCP110
SFMBT1 MEPE RPS6KA5 WDR76 SLC25A16 TMEM132B SLAIN2 ZCCHC10 RBM43 DLL3 MYO7A ZNF740 UBE2G2 DCLK1 GOLGA6C IL20RB LTO1 ZFR2 PHKA2 NSD2 MTF2 IQCC ARHGAP27 SRP19 TM2D2
TOMM20 TMEM167B TBCC DSPP SORD RNF141
